nicotinamide nucleotide metabolic process
Aspergillus nidulans FGSC A4, Gene Ontology annotations

The chemical reactions and pathways involving nicotinamide nucleotides, any nucleotide that contains combined nicotinamide.

Identifier: GO:0046496
Synonyms: nicotinamide nucleotide metabolism
Parent terms: is a nucleotide metabolic process; is a pyridine-containing compound metabolic process
Child terms with annotated genes: glycolytic process (18); NADP+ metabolic process (27); nicotinamide nucleotide biosynthetic process (14); NAD+ metabolic process (20)
Aspect: biological process
Evidence codes: IEA electronic annotation

Genes annotated directly (1):
- ANIA_10563 (alkaline phosphatase): involved in, IEA

Further genes annotated to more specific terms (60):
AN10233, ANIA_00240, ANIA_00285, ANIA_01202, ANIA_01271, ANIA_01396, ANIA_01745, ANIA_01888, ANIA_02013, ANIA_02180, ANIA_02334, ANIA_02378, ANIA_02440, ANIA_02583, ANIA_02638, ANIA_02858, ANIA_02875, ANIA_02999, ANIA_03059, ANIA_03223, ANIA_03431, ANIA_03641, ANIA_03954, ANIA_04255, ANIA_04439,
ANIA_05425, ANIA_05908, ANIA_05984, ANIA_06037, ANIA_06113, ANIA_06490, ANIA_06824, ANIA_07353, ANIA_07588, ANIA_07666, ANIA_08203, ANIA_08204, ANIA_08551, ANIA_08785, ANIA_08792, ANIA_08837, ANIA_08935, ANIA_09116, ANIA_09402, ANIA_09443, ANIA_10096, ANIA_10172, BNA1, bna4, bna5-1,
bna5-2, creA, enoA, gpdA, gsdA, hxkA, pgkA, pkiA, tktA, tpiA
